Gene list: Plague
Species: Homo sapiens
Database: Harmonizome dataset DISEASES Text-mining Gene-Disease Association Evidence Scores 2025
Description: A primary bacterial infectious disease that results_in infection, located_in lymph node, located_in vasculature or located_in lungs, has_material_basis_in Yersinia pestis, which is transmitted_by oriental rat flea (Xenopsylla cheopis) infected by feeding on rodents and other mammals, transmitted_by air, transmitted_by direct contact or transmitted_by ingestion of contaminated undercooked food. (Human Disease Ontology, DOID_3482)
Set type: disease
Association: gene-disease associations from automated text-mining of biomedical literature
Measurement: association by text-mining

Genes (430):
HMSD, SULT1A2, PLG, IFNG, CD4, TNF, IL6, IL1B, CD8A, TLR4, IL10, CCR5, ACE2, ERF, SULT1A1, SLC25A6, TLR2, ERVW-1, ALB, MED27, CTSC, SYCN, IL2, IL4, ERVFRD-1,
ERV3-1, VCAN, IL17A, LY75, LY75-CD302, CASP1, PKN2, TLR5, IL18, MYD88, MED29, APOE, IL1A, SERPINF2, TLR3, GAP43, INS, CCL2, LY96, MEFV, FURIN, APP, IFNB1, PKN1, IFNA1,
CXCL8, LTF, PXDNL, AKT1, PXDN, TLR1, TLR7, SLC11A1, TLR9, NFKB1, IRF3, TGFB1, CSF2, SERPINF1, HTRA1, ITIH4, ERAP2, GAPDH, HSPD1, GOLPH3, CCL3, ITGAM, ADCY10, CASP3, JUN,
ACTB, NLRC4, CRP, NLRP3, NOD2, FPR1, TMPRSS2, ITGAX, CCL5, FN1, RHOA, TLR6, TBL1X, CASP8, CXCL10, ANKRD49, LPP, SRC, ACE, SLC25A31, CD209, IL5, HPX, CD40, PTPRC,
BACE1, IFIH1, CDC42, SPI1, TP53, MAVS, CD86, MTOR, RAB1B, IL13, NLRP12, TBK1, ICAM1, BCL2, SKAP2, C3, CSF3, TLR10, PIK3CG, IFNAR1, DNAH8, CTSB, FCGR3B, PIK3CA, ACKR1,
MMP9, CCL4, CPB2, PIK3CD, PIK3CB, CAMP, FCGR3A, VCAM1, PRF1, NFKBIA, STAT3, FOXP3, ARHGEF6, SH2D3A, AGT, IL15, STAT1, C4A, CALM3, CD80, PTPN1, TBX1, EGF, CD44, CALML5,
PSEN1, ALDH7A1, CALML4, FASLG, CALML3, SERPINE1, IL22, MB, CALML6, PTGS2, CD40LG, TLR8, RPS6KA1, CTSL, C4B, CXCR4, PPIG, BDNF, GPX2, CGAS, EIF2AK2, GPT, GPX7, EGFR, GSDMD,
LAMP1, IRF7, GPX6, ARSD, IKBKB, GPX5, GPX8, HSPA4, CYCS, SCARB1, GPX3, PGLYRP1, RIPK1, TRAF6, OAS2, PLAT, CXCL1, HSP90AA1, AIM2, OSTF1, VWF, NOD1, CD19, PRKACB, OAS1,
PRKACA, MYH14, PRKACG, F3, MX1, OTOG, RPS12, VTN, TYK2, CTRL, NLRP1, TFPI, ANXA5, HSP90AB1, MAPT, ISG15, MYC, FGF2, HLA-A, HLA-B, HLA-C, IL7, SNCA, TIRAP, TFRC,
PTGS1, OAS3, MAPK3, TXN, FGF7, LCN2, SLCO6A1, DPP4, HLA-DRB1, ENG, PPARG, ASZ1, SELL, CD28, MPO, GSR, SERPINA1, CTSD, PPP1CA, STAT2, SELE, CCR7, ACHE, CTRB1, CD36,
CTSS, IL1R1, SCARB2, RASA1, RNASEL, H1-1, CTRB2, CD207, ELANE, IKBKE, ERBB2, HMGCR, CES1, P4HB, CASP9, MAPK1, CRIP3, MED4, SYK, CYP3A4, LCP2, CTTNBP2, CLPB, PTS, FCGR2B,
ATP12A, DHX58, LEO1, HIF1A, FADD, RELA, BCAR1, CX3CR1, ATP4A, LCK, CD34, CD69, H2BC21, VKORC1, APOA1, SLC25A5, APOB, VIPR1, CHIT1, FUT2, GP2, NOS3, LEP, IFITM3, CTNNB1,
CCR2, CREB1, CTLA4, H2AC20, IREB2, H2AC18, CFTR, PIK3C3, CHIA, CD68, LDLR, FYB1, KDR, GSK3B, BCL2L1, MAF, MYBPH, GYPC, HMOX1, RPL32, SELP, CLEC7A, HSPE1, CD248, ESR1,
GZMB, MRC1, H3C12, REN, FCGR2A, FCN2, DUSP1, SENP3, NGF, PRDX6, TNFSF9, IGF1, NOS2, IL3, COPB1, FOS, GMDS, GPKOW, IL9, JAK1, IRAK1, MYOM2, PRSS57, BSG, IFNA2,
ERAP1, IRF1, TRAF3, SENP6, VASP, CD274, CA7, CBS, GCG, BCKDHA, TSPO, H1-5, HP, PPARGC1A, SPP1, ITGB2, SLC6A20, H3-4, LOX, SLC9C1, H3-3B, PSEN2, CLU, PECAM1, LGALS4,
H3C13, H3-5, ESX1, SIRT1, CXCL9, TRIM5, IL33, MXI1, HFE, ARHGDIA, G6PD, RIPK3, TNFRSF1A, RIPK2, RPS6KA3, CLPP, INHA, OXT, IKBKG, SCARA3, POMC, CXCL12, NAIP, NLRP14, ITGA2B,
MN1, CD83, NPY, FGF10, THY1, PYCARD, IRAK4, RPS6KA2, PDE6B, ATG5, STAT6, BCHE, RAD51, PYDC1, IFNA4, CDH1, PHGDH, HAMP, RHOG, CD63, MAPK14, CCL20, BCR, VDAC1, ABCA1,
OTUB1, WNT2, EPO, ENPEP, XDH
